Organism: Caenorhabditis elegans
Source: Gene Ontology annotations
Aspect: biological process
Evidence codes: IEA electronic annotation; IMP mutant phenotype

Genes annotated directly (3):
- wdr-23 (DDB1- and CUL4-associated factor 11 homolog): involved in, IMP PMID:19273594
- jnk-1 (Stress-activated protein kinase jnk-1): involved in, IEA
- pmk-1 (Mitogen-activated protein kinase pmk-1): involved in, IEA

Further genes annotated to more specific terms (101):
abl-1, atx-3, brc-1, brd-1, cebp-1, cni-1, cul-1, ddr-1, ddr-2, dlk-1, dmsr-1, dpff-1, efa-6, egl-8, emb-9, ets-4, eya-1, F59E12.6, faah-1, fic-1, flp-13, fsn-1, gale-1, gei-17, goa-1,
ham-3, icd-1, icd-2, ima-3, let-526, let-607, lrk-1, mak-2, manf-1, mek-1, mkk-4, mlk-1, nck-1, ndk-1, ned-8, nlp-2, nlp-22, nmad-1, npp-5, nsun-1, nsun-5, octr-1, parg-1, parg-2, pat-3,
pbrm-1, pcn-1, pdi-6, pept-1, phf-10, phip-1, pmk-3, polh-1, ppm-1.A, prmt-5, pxn-2, rbx-1, rfl-1, rhy-1, rpm-1, rtel-1, scc-2, scc-3, sek-1, shc-1, skn-1, skr-1, skr-7, smk-1, snfc-5,
sqv-3, svh-11, svh-2, swsn-1, swsn-2.2, swsn-3, swsn-4, swsn-6, swsn-7, swsn-9, tns-1, tpa-1, ubc-12, ubql-1, ula-1, ulp-1, usp-14, vhp-1, W08F4.3, wapl-1, Y47G6A.5, Y56A3A.2, Y59C2A.2, Y67H2A.2, ZC13.1,
zmp-2

GO term: regulation of cellular response to stress
Any process that modulates the frequency, rate or extent of a cellular response to stress. Cellular response to stress is a change in state or activity of a cell (in terms of movement, secretion, enzyme production, gene expression, etc.) as a result of a stimulus indicating the organism is under stress. The stress is usually, but not necessarily, exogenous (e.g. temperature, humidity, ionizing radiation).
Identifier: GO:0080135
Parent terms: is a regulation of cellular process; is a regulation of response to stress
Regulates: regulates cellular response to stress
Child terms with annotated genes: regulation of DNA repair (24); regulation of DNA damage response, signal transduction by p53 class mediator (10); regulation of stress-activated protein kinase signaling cascade (2); regulation of neuron projection regeneration (31); regulation of cellular response to heat (8); regulation of cellular response to hypoxia (2); regulation of cellular response to oxidative stress (1); regulation of intrinsic apoptotic signaling pathway in response to DNA damage (4); regulation of error-prone translesion synthesis (4); regulation of response to endoplasmic reticulum stress (19); regulation of DNA damage checkpoint (5)
